Hand Strength
Homo sapiens, Enrichr library PhenGenI Association 2021

Set type: genes mapped to variants associated with a trait
Resource: https://www.ncbi.nlm.nih.gov/gap/phegeni

Genes (27):
AFF2, ATRNL1, CLHC1, CSMD1, DYRK2, GALNT17, HPRT1P2, LINC01479, LOC339166, NLGN4X, OBI1-AS1, OLFM3, PCDH15, PDZRN4, PGBD3P2, RPL24P9, RPL31P32, SETBP1, SMARCA2, TBX18, TCEAL2, TNRC6B, TTLL1, UBL5P1, VLDLR-AS1,
ZBTB21, ZMAT1
